Hepatitis C virus subtype 1b: curated Gene Ontology annotations
Source: UniProt-GOA
Evidence codes: EXP inferred from experiment; IPI physical interaction

protein binding (molecular function, GO:0005515)
- Q91AU0 (Genome polyprotein): enables, IPI with UniProtKB:Q07820 PMID:19605477
- HCV core (Core protein): enables, IPI with UniProtKB:Q9BRP8 PMID:25616068

protein sequestering activity (molecular function, GO:0140311)
- Q91AU0: enables, EXP PMID:22720086
